MYB33 (AT5G06100) (part 4 of 5)
Arabidopsis thaliana, AGRIS AtRegNet

DAP-seq targets, PMID 27203113, continued:
CDKB1;1, AT3G47410, AT3G28940, EXO70C2, AT4G35240, AT4G31060, SCPL32, AT3G26265, AT1G76170, SYP73, BSK7, GAPC2, NIP5;1, ckl8, AT4G10925, AT2G14600, AT2G18876, LBD4, AT3G62190, TBL11, PUP14, AT4G24410, AT3G58250, AT3G28945, AT1G08530,
CYP71, AT1G16790, AT5G07960, ILL1, AT5G07670, U2A', LPLAT1, LCR32, MAPKKK20, WSIP2, AT4G14165, AT5G20736, AT3G21490, EMB3147, NDL2, SAUR21, AT1G47765, AT4G04990, UGT84A3, AT3G56480, AT1G69818, AT5G06430, PUB25, AT5G57567, MIR159c,
GALT1, MC8, AT4G15660, STY1, AT5G65320, AT1G77280, AT1G54355, CRR28, AT4G26790, CLE14, SNL2, AT3G61160, PCS1, XID, KNAT2, HMGB1, AT2G35460, AT4G08670, MCT1, AT3G48410, AT4G04480, HSP70, ABCG41, AT4G16000, CYC1BAT,
EMB2773, HEMA1, AT4G13600, AT2G45340, UGP2, RR21, IPT7, AT4G05150, AT2G01800, AT2G42760, AT4G21437, MED10A, AT2G36792, AT1G48100, SLP3, AT5G28250, AT4G26400, RTFL11, AT2G27280, FRS6, AT1G36495, NEDD1, AT1G47485, AT5G65300, AT3G11250,
BGLU47, AT5G48655, AT3G15115, FAH1, AT1G21065, AT3G10015, AT4G24790, AT4G14420, PP2A-2, AT1G12990, AT1G43580, MEE44, KIS, AT2G05133, AT1G25500, AT1G10652, AT1G28120, AT1G74750, AT5G55132, UBC25, AT2G35130, AT1G30795, AT5G55210, AT2G13295, AT4G08645,
AT5G28165, CXIP2, AT1G64510, AT1G61790, AT1G51320, AT4G33150, AT5G28465, CYP708A2, AT2G21080, AT1G22600, AT1G15772, AT1G72900, UBP7, ILP1, AMSH3, IMPA-8, HSI2, AT3G10185, SFR2, PERK14, SRT1, AT1G51910, BRM, AT2G44780, AT5G38290,
AT3G59080, AT3G16560, NAP7, MIS12, GLX1, RRP41, UBP18, AT1G69450, DPB, AT1G24148, AT1G76570, NRPA1, CYP722A1, ZAT6, RXF26, PDX1.1, AT1G56670, HTA11, NFD6, PnsL3, SYP132, AT3G48120, CLV3, AT5G17000, AT2G05790,
AT3G17715, AT2G15640, WAKL1, AT5G06278, AT5G55550, AT1G06980, AT1G70190, AT4G21650, AT5G38080, ARL, AT2G33190, CRR42, UGT85A7, AT4G28990, AT1G51430, AT2G41470, AT4G06538, AT1G21550, AT2G15170, RWA2, AT3G25720, ATG18H, AT3G22723, AT1G29715, MEE39,
AT4G01925, AT5G11080, CYP71B32, XF1, AT2G40280, AT5G34852, AT5G52780, AT2G29660, SADHU4-1, AT1G10890, AT1G60180, AT1G15165, GPAT6, AT2G20230, AT5G36297, HBI1, AT2G03920, ROPGEF5, RDUF1, AT4G29110, AT1G26720, AT4G03800, YLS5, NF-YB8, AT2G45040,
LSU1, EIF3G2, AT3G60060, PYRB, AT3G13280, TOC75-IV, AT5G46417, AT3G02200, GSTU18, NS2, BG5, AT5G15060, DAZ3, AGO3, CHX3, AT4G17620, ROPGEF6, LCR50, J20, AT4G12980, AT3G18840, GLT1, OPT7, AT2G23200, AT5G61950,
AT3G42740, DRP5A, AT5G57290, AT5G38990, AT4G22980, AT5G19640, AT5G54780, AT5G59500, AT3G30411, GYRB2, AT5G61490, SCRL18, AT1G54770, AT1G77060, AT1G30730, ETFBETA, Hsp89.1, SCE1, AT2G32905, AT2G24310, SCPL49, ACT12, AT2G18340, AT2G33140, HMGB6,
NAC061, KUP9, AT5G44572, AT3G09505, AGP26, AT5G64430, AT4G06648, MYB3R-4, CLPC1, AT2G04036, WRKY36, AT5G32616, AT5G28850, AT1G37113, FUS9, AT1G15350, AT5G53010, AT3G20010, TPD1, PRP4, AT3G60540, HVA22J, DSEL, HO2, AT2G30032,
PRP1, AT4G25719, FMO, AT4G27620, SMT1, AT1G69760, SCN1, AT4G21700, AT1G10750, AT2G19755, FSD1, AT5G28050, AT5G52540, ChiC, NSH5, 3xHMG-box2, AT1G35640, AT3G14580, AT3G12900, AT2G37020, AT5G44540, PRHA, AT2G22088, MYB88, AT1G06830,
AT4G09647, AT3G19470, ISPD, AT5G22390, THAS1, AT2G41640, GA2, AT4G17740, AT5G01750, FRK1, AT2G05830, AT4G25020, SADHU1-3, AT5G45560, AT5G11225, AT4G09930, NAC042, LOG6, PIN3, RECA2, AT5G04120, AT4G04404, SBT4.12, AT1G68200, PBP1,
AT5G15870, AT4G31490, PMT1, AT3G54310, AT1G56345, AT3G60770, AT4G03827, AT1G54920, AT1G31080, AT2G07270, AT1G31910, APD1, AT5G54300, ATM, AT1G50630, AT1G20990, AT4G10000, GulLO3, AT4G29240, AT3G31317, AT2G25255, AT3G63320, CNX2, TUB3, BPC5,
SAP7, AT1G31040, AT2G13300, SCL30, ASA1, AT5G44920, HTR12, AT1G78780, ARGOS, AT1G34530, RSZ22a, AT4G36610, bZIP4, AT1G80320, AT4G13992, AT1G53560, AT3G06970, AT2G23160, AT5G21130, AT5G56850, CKB3, TEM1, RHD2, AT3G42050, AT5G42232,
AT3G48550, AT5G14730, AT1G61900, HAT14, CYP702A3, AT3G10195, AT3G44080, AT1G62530, AT3G14730, APC10, cycp3;1, AT3G02330, AT4G01810, EMB1144, HIS4, AT1G33330, RRA2, AT3G45620, RL5, AT3G44170, EMB2756, GSNAP, GEX1, INT2, AT4G14315,
ERD4, AT1G01310, AT2G46560, AT3G51330, AT2G46230, RHA2A, SWEET7, AT5G52880, AT4G13450, AT1G70390, TPR12, AT5G27603, MLO6, PERK9, TTL3, DYW1, AT3G05165, PP2-A2, AT4G30662, NIMIN-2, AT3G43170, CDEF1, AT5G45840, CYP51G1, AT3G27425,
AT4G10600, AT4G32360, cdc2cAt, AT4G19590, KASI, AT5G16980, AT4G03824, AT5G65530, AT2G05540, AT5G14890, AT5G14940, AT2G13130, RALFL4, SIP1A, AT1G52110, PAO1, AT4G38050, AT1G63420, ROC2, AT3G50190, AT4G37130, RH8, ATG6, AT5G53770, AT1G71430,
AT5G35332, AT2G34350, MED8, APG5, AT5G37330, AVA-P4, AT5G16500, RBL3, SEH, PIRL5, AT1G62600, NYE1, AT1G72270, AT4G06557, AT3G13845, AT1G51000, PCN, AT1G36720, AT5G05965, AT2G20560, AT4G39780, RALFL7, AT4G23730, AT4G21745, ASD1,
AT5G35341, AT4G01140, AT1G04445, AT1G46048, AGP10, AT5G10770, GSTU9, AT3G51940, AT1G77460, AT5G08400, CYP702A2, AT2G12875, AT5G37380, AT5G17090, AT3G51670, PLDGAMMA1, FDM4, AT1G65352, SOS5, AT5G27990, AT2G24660, ACD2, AT2G24340, WRKY61, AT1G62305,
AT3G51340, AT3G44704, AT1G73050, ECA2, GA2OX2, PUB24, RAD23D, AT5G57330, AT2G40920, TWD1, AT4G13790, SYP125, AT1G63480, AT2G17540, NRPD2A, AT3G15358, AT1G20823, AT2G43110, AT1G50760, AT1G64820, GolS6, UBC13, AT1G53410, CML38, AT5G57750,
AT4G13130, AT4G27380, AT3G52360, LTPG1, DEG11, STP2, AT5G26731, AT5G35420, AT1G54420, AT3G01185, AT1G75300, SLOMO, AT5G59760, AT5G13830, AT4G08949, AT5G20860, AT4G10160, PORA, AT1G66450, AT1G09010, AT4G14650, CPK32, AT1G52000, AT5G35725, AT4G14100,
AT5G43180, AT2G37890, AT3G43180, SHV2, AT4G25410, AT5G03810, AT1G17080, FLS5, WRKY75, AT1G29090, AT4G39290, AT2G16895, AT4G08540, AT5G13100, TIR1, AT5G38005, AT5G42430, CKX7, AT2G36680, AT3G58795, MAKR1, CHX26, AT1G78800, AT5G54050, DIN9,
AT1G27300, AT5G16960, LBD27, AT2G07580, AT5G40570, PGM, AT3G13830, AT3G06070, AT4G27870, AT5G23870, ABF3, AT3G56750, AT2G27140, AT5G59360, YSL1, AT2G14095, CPK34, AT1G05780, AT4G36090, RLP6, HB31, AT1G31710, AT3G04300, AT3G12450, HAM1,
AT1G35980, CWINV2, ACA8, AT2G42350, AT5G37620, AT3G17030, AT1G16320, PLL5, AT5G60010, AT4G29920, LHCB2.1, AT2G27200, AT4G00610, AT1G54640, AT3G27860, TFIIS, AT1G67130, AT1G07485, AT1G58230, RABG3A, CIP7, ABCC2, AT1G12460, AT4G35335, AT4G08160,
AT5G62950, AT5G27930, SKP1, HTA6, AT2G37500, AT2G28780, AT1G61980, AT1G25460, PATL1, AT2G13290, AT4G13110, AT4G14305, AT1G23070, AT5G45530, ZFP2, GH3.4, AT4G21920, AT5G05310, AT5G07152, AT1G26710, AT5G47818, AAP7, AT4G14272, AT4G21630, AT5G01780,
AT4G15740, AT2G39000, AT1G04850, AT3G46500, WRKY24, AT1G57790, AT5G24170, AT4G32105, AT2G34810, SNOR77, FLA17, HA6, AT5G16800, AT1G72720, AT5G59190, AT5G28200, AT1G05220, AT4G14980, SDG25, AT1G28990, AT1G11240, RBOHB, TAFII15, AT5G23750, CYP705A5,
AT1G26761, AT1G27820, AT5G02430, APG2, AT1G05280, AT2G25130, HCF106, AT3G53390, ALB3, MEE8, AT4G27340, AT4G14990, PFK6, VIP1, AT2G38500, AT5G38500, MEKK3, WIP1, AT4G08263, AT4G03063, GAMMA-TIP, DRT100, FAD3, SFGH, AT3G44091,
THO5, AT1G13780, AT1G30580, AT4G39580, AT1G38440, AT4G36750, SCAR2, RACK1B_AT, AT2G42780, AT4G12065, AT5G60280, AT1G70581, AT5G28497, AT2G42030, UGT71B5, AT5G39200, AT4G26630, AT2G01275, ARF1A1C, AT5G36903, AT1G50040, AT5G54550, AT3G62010, AT1G50920, AT1G68360,
AT5G50345, ASHH4, MSH1, AT1G63850, AT3G57580, WRKY69, AT1G19370, AT5G28750, AT1G67520, AT2G18890, ABCD1, SPIK, CHX16, AT1G26916, RPS28, AT4G07415, AT1G54720, AT4G10507, NDB2, CAX5, RCI2B, AT3G27095, AT5G03880, PAM1, AT1G04430,
AT2G26720, AT5G53620, MKK7, MRH6, AT1G11340, CHR42, NADK2, AT5G53960, AT3G10030, AT5G34869, AT2G41905, AT4G19452, AT3G03570, AT5G41920, AT4G39140, MSR2, AT3G59250, AT2G41670, AT4G03720, AT1G29430, ANL2, AT3G44280, AT1G76600, ATTPPA, DGK7,
AT3G54160, VPS46.1, AT1G43145, HA8, AT1G03935, AT1G44830, XYP1, AT5G53240, ILR1, AT1G76740, AT3G55940, EMB2296, MIOX4, AT1G58225, TTG2, ADT4, AT1G55530, AT1G26921, AT4G18060, HWS, AT5G24570, FPF1, ATBFRUCT1, AT3G44262, AT4G22250,
AT2G21960, AT4G34660, AT2G22802, AT2G38600, AT5G18250, AT4G15475, EDA18, AT5G02980, MLO11, AT4G29700, OFP13, AK-HSDH II, AT1G26773, KAC2, 3xHMG-box1, AT4G31398, AT5G60800, LOG8, AT1G70130, AT4G00960, AT4G02920, iqd2, AT5G05020, AT1G54200, AT3G18620,
PP2-A10, ASML2, AT2G21500, ILA, TOPP7, RRA3, AT1G11220, AT5G12890, AT4G39050, MBD8, AT1G17630, AT5G01700, AT1G62350, AT3G47610, AT1G42680, SBTI1.1, AT3G11000, NCLPP7, NPQ4, AT1G65210, AAC1, AT5G53720, DEAR2, AT5G51250, AT1G04590,
CRF2, AT4G38300, LpxD1, CRL, AT4G26095, AT2G20150, WAG1, AT2G16230, AT5G64600, AT1G68330, AT4G22758, COBL5, MMP, AT1G78915, HSFA6A, AT1G78880, AT5G27920, AT5G03660, MUB1, AT1G62766, AT3G44330, AT2G28580, AT1G79030, VND7, DEL1,
AT4G34555, SOG1, GTE2, AT3G01260, AT5G65687, DA1, AT4G13190, AT1G51300, RK3, AT3G46020, AT2G31930, AT3G04700, AT1G29830, AT1G53325, AT1G33811, AT1G62835, TBL42, BCB, UGT71B8, ACR6, AT5G47710, AT1G22900, AT5G39230, ML3, AT5G10780,
AT3G11100, AT4G28030, AT3G30768, AT3G21650, RABA3, AT3G27910, COR15B, AT1G62450, MSI1, AT5G57080, AT5G21030, KCS18, COX6B, AT4G13442, ZML1, AT5G53850, AT4G16060, AT4G13611, AT1G43502, DRB4, AT3G09590, AT5G67350, TBL21, PHYE, AT4G29735,
AT2G22160, NF-YC9, GLUR2, AT4G06699, ABCG28, AT1G54320, AT1G56690, AT5G60000, AT2G41830, AT5G25990, TBL20, HCF173, RAV2, AT3G59850, WRKY41, AtIPCS2, AT4G34290, AT2G19000, PSKR2, CSTF64, AT5G45650, AT5G51610, AT2G28120, AT1G77250, AT5G33280,
AT4G32915, AT5G46070, AT2G33160, scpl25, AT2G38010, AT3G01345, GPX6, ATG18B, AT5G04250, SK2, AT4G08134, AT4G13970, IRX9, AT5G42010, AT2G15025, KIN11, AT4G04750, UPS5, SDG35, FUG1, SDH2-3, CSLC5, AT1G50270, AT2G40460, AT1G65820,
AT1G55152, AT4G28380, AT1G64625, AT4G25040, EXO70H1, AT3G52170, AT3G51750, MIR165b, AT1G34510, LYK4, AT4G39670, AT2G25737, AT3G61198, ADS4, AT2G20420, AT3G09200, PMI1, CSY2, AT2G22200, AT5G15340, AT4G17940, AT4G24830, AT3G29077, AT1G05615, AT2G23650,
GRP23, RHS14, AT3G30700, AT5G14030, MYB45, AT3G45420, AT2G02890, AT2G17115, AT5G52490, AT4G09290, PLDALPHA2, GPAT4, AT4G19610, AAE14, OXS2, AT5G57830, FRO1, ATWHY2, SYP61, AT3G20015, BIP2, AT4G12490, AT2G13146, ERF14, MAPKKK14,
AT3G28590, AT3G48240, HT1, HCF208, MYB34, DDI1, CYP71B37, AT3G32387, AT3G02645, AT3G05180, ATL3, AT2G32630, PTAC16, AT3G53400, AT1G19450, AT1G56470, AT2G10450, AT2G13350, AT4G12930, AT4G38760, AT5G04347, PBD1, AT1G47300, LACS1, ABCG21,
RD21A, AT1G62045, AT5G03330, AT3G44755, AT5G28700, UBP1, AT3G18210, DRNL, RMA1, AT1G42350, scpl1, PDF1.5, AT4G08530, SADHU3-2, AT1G02630, ABCG38, CPK2, AT4G08410, AT2G25950, RAD5, AT5G27490, AT5G52720, AT1G70518, CYP76C4, AT5G44020,
ATG2, AT5G19390, AT2G03260, CYP76C7, CUC1, AT2G23110, EXO70D2, UGT71C4, GDU5, AT5G35076, PSK4, AT3G17070, AT2G45730, AT3G11780, AT3G07940, AT5G28500, AT3G13760, AT3G51200, SCPL34, TGA7, FY, AT4G06534, AT1G19000, AT1G75550, ABCG8,
AT1G47460, OLEO1, AT5G24610, AT4G16650, AT2G24700, AT1G28680, AT2G15220, AT1G35820, AT5G41130, QUL1, AT5G64790, PUB43, AT5G52050, emb2171, RCN1, AT5G46080, SDG4, AT3G44440, PHT4;2, AT5G10020, WNK2, TT7, AT2G42730, AT5G48570, AT2G24080,
AT5G20790, FLDH, AT1G74457, PCK1, PPC2, F8H, AT1G76640, TBL26, AT1G05170, AT3G45110, AT3G43291, AHA10, AT2G17190, AT1G67850, AT3G53360, NCED2, TOC120, AT5G33415, AT5G10990, CYP94D1, AT5G05210, AT2G23834, BPEp, AT1G80780, AT2G46000,
ATE1, AT5G54700, AT4G10510, AT1G06640, AT1G12050, AT2G17810, AT2G41810, AT4G01245, AT5G15880, EXPA14, AT1G21925, AT3G27330, AT5G45230, AT5G25615, AT4G22440, AT2G03860, AT3G42251, AT4G08220, ATSPO11-1, UMAMIT1, AT2G22426, AT4G08895, NodGS, AT2G06985, AT2G32870,
ATECP31, AT5G45440, AT3G08650, AT1G68630, AT2G40110, AT1G01990, AT5G29975, AT1G26100, AT5G53144, RLP38, AT1G60480, SKS2, PIP1;5, PLR1, AT5G45880, AT3G47070, AT3G03341, IMB1, AT5G24390, AT5G20670, RSH4, AT2G04220, OFP9, AT3G61690, AT1G47310,
AT3G16590, AT1G04680, SRO5, AT1G76230, AT1G44382, AT5G03350, PBG1, AT5G26617, AT1G43080, MYB79, AT4G36370, AT1G34150, RTFL15, MED9, AT5G60820, AT5G53775, AT4G06595, NOP56, SKP2A, AT5G01320, SIGE, AT1G49640, TDT, AT4G30400, GT-1,
SIR, AT3G27640, AT2G19870, BGAL14, UGT72E2, AT1G43777, RGL2, PAD4, AT5G37530, HAP2, AT4G14290, AT5G28140, AT1G65950, AT2G32020, TIP3;1, DND1, AT2G29060, CLC-A, AT3G62850, ZFP7, TGG2, UXS3, ABCG43, AT1G74730, G18F,
HKL1, ABIL1, AT2G28725, RD2, ABCB28, MYB64, ANN6, KMS2, NAS4, AT4G37220, RLP21, ALKBH2, AT1G58020, AT1G18960, AT4G33290, AT2G20625, AGL46, AT4G33666, AT4G08695, ELF6, AT1G30430, AT5G50890, AT3G23390, AT5G65900, AT3G45577,
AT1G04230, AT2G17064, AT5G50150, AT2G04910, BCDH BETA1, AT1G71360, HAC12, HMT-1, CYP89A2, ALMT1, GAMMA CAL1, AT4G22066, AGP2, AT3G46410, GH9B15, WRKY65, ANK1, SWI1, MEF7, AT2G19140, PIF7, AT5G54210, AT4G15120, AAS, AT5G50290,
ZF1, ATPXG2, bZIP44, AT1G36732, AT4G08765, LOG2, CSY5, AT2G15340, AT1G11010, AT1G49220, AT5G64230, AT3G19680, AT5G15690, AT2G38365, AT1G73860, AT1G54890, ATATH8, AT1G51310, AT3G53930, AT1G69030, AT5G63960, AT5G39540, AT1G44820, PDF1.3, AT5G26020,
AT4G11270, AT3G49100, AT2G03810, AT3G19540, APG7, MYB111, LIL3:2, CLE40, AT5G39350, AT1G11330, AT1G76880, AT1G04800, AT4G29850, BETA-OHASE 1, AT4G24070, BAG3, PDIL2-3, BAT1, PP2-A9, AT5G37880, AT2G33640, AT4G18440, AT3G45380, AT14A, AT5G45095,
AT2G42310, AT1G15757, CRK11, AT3G51660, AT1G06100, AT5G44040, PSBX, G6PD5, AT1G20730, SCPL15, AT1G79160, AT1G19390, AT2G31218, AT4G02010, AT5G52420, AT4G28703, GH9B5, AT4G38380, AT5G41740, AT1G71970, AT5G25310, AT4G16830, NTMC2T6.2, MAP65-7, CDKB2;2,
AT3G44100, ATLP-1, NFS1, AT1G14820, ACA6, BHLH101, AT1G26762, AT4G26940, MIR847, AT4G19360, NPG1, ZIP2, AT2G33850, AT2G14710, CYP83A1, GH9B8, PHS1, ZPR1, XTH12, NET2B, AT1G73630, SIK1, AT3G49150, AT5G12910, CYP86A2,
AT2G02880, AT1G29060, AT3G55230, AT1G62290, AT1G18060, AT5G40316, AT3G32910, ECIP1, AT4G25940, AT1G33612, AT4G22370, PP2-A3, ACBP1, AT3G49796, SRS5, AT5G02080, MAF5, AT3G25550, AT4G09830, OFP12, AT4G25920, TET5, ALDH7B4, AT4G09340, CDF3,
AT5G55980, BNQ2, LAP5, STS, TOPII, AT3G43880, UDG4, PBS3, AT2G37700, AT5G11027, NRPC2, FTRA1, AT2G11410, AT1G11050, GIF2, AT5G38870, AT3G33169, AT1G11880, NRT1.6, AT5G42320, AT4G30780, AT1G03640, NiaP, AT3G04150, AT5G06930,
AT4G29033, AT3G04140, HEC1, GDU7, AT5G16720, AT5G36296, TSA1, TOM22-V, SPDS3, AT4G10530, AT2G18735, WSD1, SKU5, AT2G45220, AT5G58980, AT5G26100, AT5G24690, AT2G04190, HAC5, AT1G01570, COBL10, AT4G21192, PSK6, AT2G37070, AT2G46520,
AT3G57570, AT3G10310, AT2G41380, AT3G62710, AT1G66245, ENODL10, DEG5, AT5G39110, AT1G07930, DIR6, PEPR1, RNR2B, KAPP, AT1G19420, AT3G06570, AT5G53592, AT2G46170, AT5G46850, ATC, GRF10, LCR10, HB16, AT3G55410, PHT1;8, AT1G11320,
AT2G20595, AT2G03200, AT2G42425, AT4G30030, AT1G19715, AT3G24850, AT1G77530, CPT, AT1G50880, AT1G75388, AT5G15140, AT2G16586, AT5G26680, XTH18, AT3G31023, WAT1, AT1G65486, HAT3, ABCC10, AT1G04990, AT1G15015, eEF-1Bb1, AT3G60980, NFC5, AT3G33058,
AT5G08650, BCAT4, AT4G02030, AT3G20180, RFC3, GRF7, AT2G26030, AT5G39600, AT2G10602, STRS2, RBL15, AT4G12530, UCL1, EXL3, AT3G50230, NTRB, ET2, MNS1, RSH3, AT5G49215, EMB2421, AT5G07475, AT2G02023, LpxK, AT3G51100,
CYCB2;4, AT3G06180, AT4G17098, AT1G71700, AT1G70209, AT4G05040, LCR82, PHT4;1, AT2G30740, AT2G24760, AT2G32880, AT3G60580, AT5G03820, AT2G10970, AT1G27190, EMB2754, AT5G62340, ATSK12, MYB92, AT4G27640, NTL8, FTIP1, AT2G28050, AT3G08840, AT4G29690,
AT5G28310, RPL18AA, AT1G76210, AT1G21770, CPK23, AT2G32840, ACR4, AT3G50390, PFT1, ABCA1, AT5G39410, OPT1, AT2G37980, AT1G27100, AT4G30540, CLE11, MAP18, GR1, BBX26, MCM4, CDC20.4, AT1G07480, AT2G12760, PSBO1, AT1G75710,
AT3G28918, HL, AT5G66960, AT2G10830, AT2G28410, AT1G47470, HIR2, AT3G08930, RUB1, AT1G25530, AT5G56350, AT4G05250, AT3G60245, AT5G06790, AT1G21670, AT3G50720, CEF, PEL3, AT5G12850, CRF10, AT2G18840, AT1G11740, AT1G75970, AT2G27420, AT4G06598,
AT3G19020, AT3G13240, AT4G25433, AT2G11400, AT1G20870, AT5G37610, AT3G07400, SIP3, RR5, AT1G67430, ASY2, AGP16, AT5G08250, AT4G04273, AT2G36040, AT3G55646, AT4G13470, VPS45, RPP5, AT5G09460, AT1G33510, AT4G18950, AT2G23830, AT4G29590, GLE1,
AT2G07170, AT5G67630, ASP2, AT5G06330, AT1G62120, RPN10, AT2G07290, AT5G28150, KCS16, AT5G18590, AT2G04115, RLP54, NF-YB5, AT3G06210, AT4G08967, EXO84B, AT3G03305, EMB3012, AT2G37820, NHX4, AT5G62865, AT3G01142, RBP47B, AT1G30935, AT4G03220,
AT1G10657, CYP709B2, PFK4, IBR5, AT4G06627, AT5G01110, SRF5, AT3G14880, NAC015, Iqd4, AT5G15280, AT3G60420, NOA1, AT2G39210, AT4G19440, AT4G06744, AT4G01000, AT4G16748, AT5G59130, AT2G23910, AT2G37610, AT5G16730, AT3G01270, EMB2753, AT3G43470,
AT5G62350, AT5G18755, AXR3, AT5G27480, GHS1, GRX4, AT2G02498, DAW1, AT4G09640, AT5G30490, AT1G70990, YLS8, AT5G02520, AT2G22941, CYP72C1, RKD2, TPR1, AT3G58320, HMT3, ULT1, AT3G16175, AT5G32072, AT5G22490, ATRZ-1A, AT3G49000,
MEE51, AT1G03022, PSAD-2, AT4G01200, AT2G18162, CH1, AT4G32750, CYSD2, AT1G27060, ATCTH, LAC5, AGC2-1, AT3G58080, AT4G37900, AT3G17580, IPT9, G3Pp1, CER3, AT1G30590, AT1G61750, AT2G02830, HA3, AT5G09780, EMB506, LBD38,
CXE17, WAKL7, AT3G01322, CHX9, AT1G47578, AT5G05790, AT4G08910, AT5G33175, AT5G23900, BASS2, AT4G34560, AT2G32785, AT5G57570, AT3G59230, AT1G19880, AT2G17710, AT3G22072, AT1G21730, AT5G42370, ABCB3, DPBF2, AT5G45630, FAD7, AT3G09700, AT4G10895,
AT4G04495, AT1G58460, AT1G33760, ATHM2, AT2G01990, AT1G75810, AT5G63100, UMAMIT21, LAZ5, AT4G37710, AT3G11720, AT4G08351, AT5G22190, PK1B, EMB2759, WRKY62, GSO2, ATDUF1, DUF 10, AT1G68820, NAC014, CYP702A7P, AT1G31870, CLE2, GSTU25,
CYP79B2, LD, GER3, AT1G22720, IBH1, AT4G27610, CPISCA, HEXO2, CYCP3;2, AT2G12100, AT1G77220, AGP21, AT3G26486, PLDP2, AGL52, AT1G34545, AT1G44940, PIP5K1, Tic62, AT5G64100, AT5G24210, AT1G11710, AT1G14260, AT3G13880, AT2G21690,
AT5G11560, MYB114, RPL15, AT3G48210, AT3G14067, AT1G36030, AT2G25150, AT1G15650, BGLU24, PHT1;9, AT5G26280, GDPD3, AT3G45670, AT1G78990, AT3G31420, AT3G03790, OFP7, AT2G18210, AT5G01849, AT1G26790, HRS1, AT3G13229, AT5G15300, AT4G22650, AT2G43530,
CRF11, AT3G49142, BZS1, SNOR111, AT3G58090, AT5G22670, APS3, VSR6, AT1G78890, AT4G14905, AT1G35900, AT3G09440, AT2G31390, AT4G27597, AT2G36485, OLI2, AT4G32050, AT1G32190, AT1G47271, NPGR2, AT1G50590, AGL30, AT1G74453, OEP7, AT1G19170,
AT1G18030, MYB46, CRK3, AT1G22882, AT1G78030, AT1G02210, AT5G41110, HA1, AT2G13175, BPS1, AT2G22880, BSL1, AT5G24490, AT5G11620, POLH, AT4G00560, AT2G15910, ARGAH2, BETA-VPE, FD3, AT3G46160, AT2G11330, AT3G04360, AT3G49640, AT1G35210,
5PTASE11, AT3G03870, GGT4, AT3G30510, AT4G23970, BZIP25, OPT3, AT5G17820, AT5G66090, AT3G50695, IGPD, AT1G05310, AT5G36125, AT2G36980, AT4G12432, CYP87A2, RALFL29, AT1G73380, VAMP714, AT4G34975, XRCC3, ATL4H, PUB8, ty2, AT1G08735,
MEE31, RLP4, AT3G05130, AT1G12665, MYB90, APRL4, PDV1, EMB2775, MEI1, AT2G40420, AT3G62900, CDKC;1, AT1G24485, RGL3, GALS2, DAD1, ACA1, AT4G39790, AT2G05270, AT2G18938, AT3G61035, GDU6, AT4G03470, AT3G11591, AT2G43700,
AT3G29805, AT3G26445, AT1G31780, AT4G15040, CYN, AT2G42900, AT3G57540, AT5G24180, DOT1, bZIP6, AT5G37310, NDC1, AT3G49060, AT2G16270, AT5G41590, AGO1, AT1G62840, AT1G44890, LUL4, AT1G04280, AT3G25182, MIR396b, AT4G21930, emb1644, HCF136,
AT1G76910, DAZ2, AT5G64650, AT2G46850, AT1G16760, AIM1, GAD3, PYL3, AT2G27360, AT4G31620, RPS6, AT5G09620, AT3G08960, ANT1, AT5G04840, AT5G14230, AT3G46470, EID1, AT1G43940, NFD4, TRB1, AT3G44805, AT5G01590, IGMT3, AT3G23260,
AT4G09520, LOS4, AT2G31550, SWEET17, AT4G26990, AT4G25400, AT1G65481, AT3G63052, AT1G23680, AT2G17160, AT3G21040, CDF1, PIP2;5, AT4G13230, AACT1, AT2G35910, AT1G57835, AT1G19750, ATM1, AT1G56020, AT1G24030, AT1G34220, AT2G13542, AT5G35800, bHLH38,
AT1G01320, B ALPHA, AT4G15470, AT3G48940, AT3G52120, DIM1B, AT5G22792, AT1G66110, AT2G18200, PPR40, AT4G13040, AT5G65470, AT3G61930, AT5G26749, AT2G15810, Cpn60beta3, AT4G14149, AT3G43420, AT2G04080, AT5G12120, AT1G34580, AT5G28821, AT5G38720, BIM1, AT3G45190,
AT1G56400, AT1G76050, AT4G23930, Cand6, AT1G14686, AT3G46270, AT5G26600, AT2G11235, TRE1, AT1G12930, AT2G33720, AT4G24530, AT2G35590, SON1, AT5G46870, AT5G57070, AT5G16160, CER4, AT5G37760, AT4G13200, AT3G26775, AT3G21805, UAP56b, AT2G33509, AT3G23740,
ZAP1, AT3G60286, DFL2, CUC2, AT1G63040, RAC10, KEA6, AT1G15560, AT1G31450, AT1G75370, AT4G09810, AT1G69660, AT2G21237, LBD35, AT1G03370, CIPK21, AT5G52530, EDD1, AT2G31981, AT5G17760, AT3G33055, ARPC4, UBC17, SYP111, AT3G54880,
AT4G25620, AT5G28285, AT1G30170, ARI4, CYP71A18, AT5G44910, ORP1D, AT4G31100, AT4G34400, HMGB5, YSL4, AT5G24100, RDUF2, GGH3, AT1G70120, ZPR4, MYB78, AT5G60978, AT3G01660, AT1G68250, AT5G04690, AT1G71000, AT4G16630, TAF2, BCA3,
AT4G35320, AT2G20720, UBC5, CYCP4;3, AT1G62680, AT1G67800, OLEO4, ABCB22, ATCHR12, AT1G78720, AT2G38840, PDIL2-2, AT5G25230, AT5G42620, AT1G34419, AT2G28080, AT3G27590, AT4G37100, ATPC1, AT5G54880, RLP50, AT2G28280, AT4G10360, FER, BZIP60,
LOS2, MYB112, AT5G28916, ALDH2C4, AT3G29618, AE7, AT5G62710, POK1, AT1G55340, AT2G18196, AT4G19510, PDLP6, AT5G26800, AT3G47341, PIN6, IAA30, SRF3, KAT5, BBX21, TSF, VPS11, AT4G13120, YUC4, AT5G44300, AT1G55830,
AT1G13920, NRPA2, LAX3, ROPGEF3, EX2, HHP3, AT1G77122, GAMMA-ADAPTIN 1, AT3G31314, AT1G66890, AT5G33200, CENP-C, LRX1, PIN1, AT1G52630, RID3, RBP1, AT4G02655, LCR28, MET1, AT4G09190, FLA2, AT5G55220, AT1G28304, MIR166f,
AT3G55430, AT3G09980, AT5G15254, AT2G19150, AT2G28090, AT4G02340, AT5G37900, GATL7, AT1G49610, AT3G11964, IAR1, AT3G54510, AT4G21902, AT2G26470, AT4G08460, ARI3, GLIP1, AT1G13635, AT1G32430, GRI, AT5G25570, AT1G12845, CYP71B33, AUL1, AT5G13980,
AT4G01150, THO7, AT1G78810, MYC2, AT5G37320, RBK2, AT1G11810, AT3G53490, AT3G44640, AT2G02570, AT2G36920, CHR8, AT3G61389, XLG1, JAZ5, PERK8, AT3G11320, HKT1, SHI, AT1G35461, AT4G13210, AT3G54830, AT1G02550, AT3G05450, AT1G21530,
AT1G51030, AT1G62010, AT4G17360, ERCC1, AT1G31150, AT1G47430, AT2G38995, AT2G27330, GSH1, AT1G31510, AT1G07300, CYP86B1, RUS5, AT1G32415, AT5G58530, AT2G25770, AT1G22750, AT5G62210, AT4G09450, AT2G28680, AtLEA4-1, AT5G65533, ATERDJ3A, AT3G04010, OBE1,
AT4G39630, AT2G07635, AT5G28073, POP4, AT4G31860, AT1G18950, EMB3131, AT2G43590, AT3G17675, EXPA10, AT5G67455, AT3G18215, AT1G72480, MUR1, BLOS2, AT5G36002, AT2G41040, MYB60, FBS4, RPK2, AT3G28855, AT1G52780, AT5G60710, AT3G51500, NAC019,
AT4G36270, AT2G41970, CKL6, AT3G27997, AT2G34655, AT1G52315, AT4G39150, AT3G50790, AT3G04440, GH9C2, AT5G05200, AT3G21465, AT4G23910, AT1G47900, AT5G34848, TSC10A, FAB1D, AT5G13720, AT1G50330, AT3G48185, AT2G22320, AT4G21730, AT2G25520, SPS1, UPS1,
LCR49, HK5, AT2G28426, AT5G05890, AT3G52565, AT3G24670, NAC007, AT1G76290, AT4G01400, AT2G06170, RAP2.7, MTP11, AT1G21610, LARP6b, CESA2, AT5G23930, AT1G35340, IRX14-L, AT5G09290, AT5G55856, AT5G46530, XTH30, AT1G62181, AT1G76550, PSRP5,
AT3G48960, AT4G07940, EXO70F1, DJ1B, ATRX, AT1G32020, AT4G37095, AT3G05152, BXL3, AT5G53110, MYB52, AT2G29600, AT3G30580, AT1G52440, AT4G35380, AT4G36600, UMAMIT11, GATA14, BRD4, XTH31, AT2G21120, AT4G14240, AT5G53480, SDH2-1, MYB305,
KT2, AT1G47610, AT5G56975, AT1G02650, AT2G47500, AT4G31510, AT3G61320, AT3G55160, AT3G18770, AT5G39861, AT5G58150, AT4G02555, TLP5, AT1G05660, AT1G80440, AT5G18770, J2, AT3G18640, CAM4, PP2-B1, CSLB06, AT1G54300, ABCG1, WRKY72, ERF13,
ROPGEF14, AT1G60360, AT5G48710, AT2G30830, IAA28, IQD19, dNK, AT1G23970, AT4G18465, AT2G34320, AT4G25980, AT5G24165, AT1G28080, AT2G13910, AT5G28550, CSLA03, AT5G22310, AT3G49051, AT4G08151, CYP708A1, AT5G38195, DRIP2, AT1G44191, WAG2, AT4G16267,
AT1G55140, AT3G07910, HAT9, MIR848, AT2G21160, AT3G01230, IGMT5, AT4G21360, AT4G20320, AT1G02110, CLPB4, VIP5, AT1G03220, AT3G21000, AT1G11200, VPS24.1, AT1G63860, AT4G39810, EDA4, AT2G44420, PGSIP4, AT5G58370, UNE9, AT5G09380, AT5G66260,
AT1G02060, MIR416, AT4G11000, HUB1, AT3G50290, AT5G13760, AT2G30460, AT3G24612, AT2G32090, SK41, AT4G24265, KUP6, AT5G28960, AT5G61290, AT2G30560, PLAT3, PP2-A8, AT5G23170, Plsp2A, AT2G14870, AT5G63130, AT4G21445, AUR3, AT3G45200, PRA7,
PRP40A, AT5G40110, AT2G25420, AT1G45332, AT1G75870, HTA12, CRY2, AT1G68080, PIF3, AT2G12646, AT1G09980, AT1G26660, AT5G18840, AT4G30090, AT5G11310, AT3G59240, AT3G04250, AT1G63010, LRB1, AT4G23885, EMB1444, AT5G06220, AT2G44250, ECHIA, AT3G20930,
BCAT3, AT1G72880, AT5G28280, SCPL45, AT2G46910, RTFL22, AT4G09040, AT3G11150, ZFWD1, AT1G48280, XT2, AT1G27570, TET17, AT4G32510, AT3G58760, MYB109, AT3G61185, MAPR3, AT1G21928, AT2G23945, AT3G59510, AT5G44710, MIOX1, AT2G18690, AT2G39540,
AT1G53023, AT3G59660, PR5K, MOM, FaTA, BCE2, AT1G62420, WRKY49, AT4G27740, AT5G41420, MKP2, AT4G24480, UMAMIT40, AT1G49260, AT4G15940, OASA1, AT4G28460, AT3G43110, PYL2, SOUL-1, AT1G28447, AT4G04580, AT5G48360, AT3G22490, AT5G03870,
AT2G44640, D-CDES, AT3G24020, AT5G17100, MC1, AT4G04270, TRM17, GILP, AT1G72550, AT1G43886, AT1G80360, MEF21, OS9, APT5, AT5G56530, BEL10, AT3G12710, IWS1, GPX1, AT5G35290, AT3G30145, NST-K1, AT5G43755, AT1G43000, YAK1,
AT4G00893, BAG1, AT4G29440, GSTU24, AT1G63100, AT5G50050, NFU4, CST, NHL25, CYP705A8, AT3G06778, ATGA2OX1, AT1G12540, GSTF2, POLGAMMA2, AT3G44793, AT3G50880, GA20OX1, AT4G14810, ELF4-L4, AT1G72780, AT4G08145, AT4G13263, AT4G18400, CRR2,
AT1G42490, AT3G45680, AT1G60610, AT2G41930, AT2G14760, AT3G55710, MYB4, AT1G20880, RUB3, PME2, TPR2, AT4G04760, EIF3C, AT2G14793, SYTB, AT1G79190, CYS1, AT2G22620, AT1G47340, BCAT7, AT3G59210, AT2G38740, AT2G37600, AT1G20790, AT1G37080,
DUF7, AT1G30090, AT1G02380, AT4G34380, AT1G14345, AT4G13820, FMO GS-OX2, AT5G50915, AT1G29570, AT1G05960, MIR404, AT3G07230, FKBP13, AT3G28170, AT5G55100, CYP71B2, AT2G18940, HIT1, DNMT2, AT3G09830, AT3G20300, ABCA7, AT3G63070, AT5G45730, AT3G16060,
AT5G38344, AT2G35612, AT3G02555, AT1G18170, AT3G44160, AT3G60647, PIMT1, NTMC2T5.2, CCR3, AT2G14690, AT5G57910, AT4G38490, AT3G13670, GTG2, AT5G66240, TRY, AT1G65810, AT4G34265, BGLU32, AT1G64250, SKIP5, AT3G20280, AT5G62560, AT4G02610, AT5G11830,
AT2G46140, AT5G52975, AT3G46750, GL3, AT4G15710, AT2G30160, LCAT3, IRX15-L, BCAT-2, AT2G21480, LDA, PFA-DSP4, PKL, BGAL11, FTSZ1-1, AT3G45160, LBD37, AT5G19221, AT4G07675, AT5G27715, MGT5, PAP2, ROS4, AT5G37445, AT5G28930,
PFN2, TPPH, AT3G27350, AT5G23160, CRF7, AT3G46360, AT4G25386, AT5G09310, IAMT1, AT2G45540, AT5G50315, FLA3, AT3G11500, AMP1, XRCC4, HLECRK, AT3G45790, HEC3, GSTT2, AT1G52910, GBF1, AT1G61353, AT4G20080, AT1G64600, AT5G53895,
AT5G38275, AT1G68490, TMKL1, AT4G03000, AT5G51160, AT2G31590, AT2G04740, GulLO5, AT5G52680, AT5G55040, AT3G26922, AT4G23740, AT1G65220, AT2G25350, AT2G05185, AT3G28295, AT5G42250, JAX1, GHR1, AT1G09260, PAB6, AT2G15560, AT1G36480, CIPK17, AT4G38660,
AT3G46600, AT1G63240, AT3G18360, AT1G33480, YAB3, AT3G52070, WRKY32, AT5G65590, AT1G18460, STP9, SUT4, AT4G16935, AT1G15610, AT2G22482, AT1G78010, OVA9, AT5G38680, EMB2729, WRKY35, scpl28, AT1G72420, RRTF1, AT1G79470, AT2G04800, AT1G51745,
PLDDELTA, EDS16, AT5G02650, RGD3, AT4G38980, AT4G14190, TUBG1, DTA2, CLV2, IVD, AT5G44060, AT3G49820, AT1G58320, AT3G22340, HGPT, CYP76G1, PDLP4, AT1G57840, CID4, SWEET6, AT5G07640, AT1G28410, AT1G65907, ALPHA DOX2, AT4G09890
